Organism: Xenopus laevis
Source: Alliance of Genome Resources disease annotations
Evidence codes: IEA electronic annotation

Associated genes (1):
- tecpr2.L (tectonin beta-propeller repeat containing 2 L homeolog): implicated via orthology, IEA based on TECPR2 (Hsa)

Disease: hereditary sensory and autonomic neuropathy type 9
A hereditary sensory and autonomic neuropathy characterized by global developmental delay, intellectual disability, hypotonia, dysarthria, abnormal gait, hyporeflexia, and central hypoventilation or apnea that has material basis in homozygous or compound heterozygous mutation in the TECPR2 gene on chromosome 14q32. Additional symptoms due to peripheral neuropathy or autonomic dysfunction are more variable.
Identifier: DOID:0110801
Synonyms: autosomal recessive spastic paraplegia 49; autosomal recessive spastic paraplegia type 49; hereditary sensory and autonomic neuropathy type IX; hereditary sensory and autonomic neuropathy type IX, with developmental delay; hereditary spastic paraplegia 49; HSAN9
Parent terms: is a hereditary sensory and autonomic neuropathy; is a autosomal recessive disease; is a hereditary spastic paraplegia
